Organism: Drosophila melanogaster
Source: Alliance of Genome Resources disease annotations
Evidence codes: IEA electronic annotation

Associated genes (1):
- Galphai (G protein alpha subunit i): implicated via orthology, IEA based on Gnai2 (Mmu)

Disease: inflammatory bowel disease 12
An inflammatory bowel disease that has material basis in variation in the chromosome region 3p21.3.
Identifier: DOID:0110887
Synonyms: IBD12
Parent terms: is a monogenic disease; is a inflammatory bowel disease
